Gene list: RANBP10
Species: Homo sapiens
Database: Enrichr library BioPlex 2017
Set type: proteins that physically interact with the named protein or belong to its complex
Resource: http://bioplex.hms.harvard.edu/

Genes (16):
- IKZF1 (IKAROS family zinc finger 1)
- GLIPR1L2 (GLIPR1 like 2)
- PRG2 (proteoglycan 2, pro eosinophil major basic protein)
- CCDC120 (coiled-coil domain containing 120)
- NDUFS6 (NADH:ubiquinone oxidoreductase subunit S6)
- BMP1 (bone morphogenetic protein 1)
- TIGD5 (tigger transposable element derived 5)
- MRPL4 (mitochondrial ribosomal protein L4)
- PRG3 (proteoglycan 3, pro eosinophil major basic protein 2)
- RMND5A (required for meiotic nuclear division 5 homolog A)
- CRIPTO (cripto, EGF-CFC family member)
- JPH4 (junctophilin 4)
- PRICKLE3 (prickle planar cell polarity protein 3)
- MRPL38 (mitochondrial ribosomal protein L38)
- INSL6 (insulin like 6)
- PIGT (phosphatidylinositol glycan anchor biosynthesis class T)
